Phenotype: normal protein localization to centromere
Species: Schizosaccharomyces pombe
Database: PomBase single-locus phenotype annotations
Description: A cell phenotype in which the localization of a protein to the centromere of a chromosome is normal (i.e. indistinguishable from wild type).
Identifier: FYPO:0007853
Synonyms: normal protein localisation to centromere; normal protein localisation to chromosome, centromeric region; normal protein localization to chromosome, centric region; normal protein localization to chromosome, centromeric region
Parent terms: is a normal protein localization
Child terms with annotated genes: normal protein localization to centromere during vegetative growth (53)

Genes whose perturbation gives this phenotype (2):
- psc3 (mitotic cohesin complex non-SMC subunit Psc3): psc3-2CD (fusion_or_chimera, Not assayed or wild type, microscopy) PMID:18716626
- scm3 (CENP-A histone chaperone Scm3): scm3-CT-4A (amino_acid_deletion_and_mutation, Ectopic, microscopy) PMID:38084929

Further genes annotated to more specific terms (51):
pob3, swi6, eso1, clr3, dfp1, chp1, cut3, mis14, gar2, rpt4, ago1, hrp3, set1, poz1, epe1, fta6, tfs1, mlo3, alm1, raf1, cid12, tor1, iec5, hht2, taz1,
mis18, clr4, cnp1, chp2, mis6, mis15, hht3, raf2, ccp1, pof3, nuf2, msc1, sfh1, csm1, hhf1, nht1, cul4, mis12, lem2, psm3, cid14, ams2, fft3, cbp1, iec1,
SPOM_SPAC9G1.08C
